Organism: Canis lupus familiaris
Source: Gene Ontology annotations
Aspect: biological process
Evidence codes: IEA electronic annotation

Genes annotated directly (1):
- CHRD (chordin): involved in, IEA

GO term: descending aorta development
The progression of the descending aorta over time, from its initial formation to the mature structure. The descending aorta is the portion of the aorta in a two-pass circulatory system from the arch of aorta to the point where it divides into the common iliac arteries. In a two-pass circulatory system blood passes twice through the heart to supply the body once.
Identifier: GO:0035906
Parent terms: is a animal gross anatomical part developmental process; part of aorta development
